GOBP_MONOSACCHARIDE_CATABOLIC_PROCESS
Mus musculus, MSigDB 2026.2.Mm, GO biological process

monosaccharide catabolic process

Exact source: GO:0046365

Members (51):
Pfkfb1, Aldoa, Glb1l3, Pkm, Pfkl, Tpi1, Pgk1, Rbks, Tkfc, Gapdhrt2, Lrp5, Galm, Khk, Glb1, Mpi, Yap1, Bad, Gm1110, Eno3, Adcy10, Glyctk, Galk1, Aldh1a7, Pfkp, Foxk2,
Pgam2, Eno1, Gapdhrt, Gapdh, Pfkm, Gpr87, Hk2, Gck, Bcl2l13, Hk1, Pfkfb2, Pgam1, Glb1l, Aldh1a1, Gpi1, Pgm1, Eno2, Foxk1, Dhdh, Hsd17b14, Glb1l2, Galt, Nudt5, Gale, Aldob,
Mgat1
